Disease: Myopia
Species: Homo sapiens
Database: Comparative Toxicogenomics Database
Identifier: MESH:D009216

Marker or mechanism genes (12):
- RASGRF1 (Ras protein specific guanine nucleotide releasing factor 1): PMID 23396134
- GJD2 (gap junction protein delta 2): PMID 23396134
- LAMA2 (laminin subunit alpha 2): PMID 23396134
- PRSS56 (serine protease 56): PMID 23396134
- COL9A1 (collagen type IX alpha 1 chain): PMID 16909383
- SIX6 (SIX homeobox 6): PMID 23396134
- RDH5 (retinol dehydrogenase 5): PMID 23396134
- GRIA4 (glutamate ionotropic receptor AMPA type subunit 4): PMID 23396134
- BMP2 (bone morphogenetic protein 2): PMID 23396134
- KCNQ5 (potassium voltage-gated channel subfamily Q member 5): PMID 23396134
- COL2A1 (collagen type II alpha 1 chain): PMID 17653045
- IRX5 (iroquois homeobox 5): PMID 22581230
